Gene signatures from one study
Organism: Mus musculus
Source: MSigDB 2026.2.Mm, chemical and genetic perturbations
Publication: Zheng Y et al., PMID 17237761

Transcription factor Foxp3 (forkhead box P3), restricted in its expression to a specialized regulatory CD4+ T-cell subset (T(R)) with a dedicated suppressor function, controls T(R) lineage development. In humans and mice, Foxp3 deficiency results in a paucity of T(R) cells and a fatal breach in immunological tolerance, causing highly aggressive multi-organ autoimmune pathology. Here, through genome-wide analysis combining chromatin immunoprecipitation with mouse genome tiling array profiling, we identify Foxp3 binding regions for approximately 700 genes and for an intergenically encoded microRNA. We find that a large number of Foxp3-bound genes are up- or downregulated in Foxp3+ T cells, suggesting that Foxp3 acts as both a transcriptional activator and repressor. Foxp3-mediated regulation unique to the thymus affects, among others, genes encoding nuclear factors that control gene expression and chromatin remodelling. In contrast, Foxp3 target genes shared by the thymic and peripheral T(R) cells encode primarily plasma membrane proteins, as well as cell signalling proteins. Together, our studies suggest that distinct transcriptional sub-programmes implemented by Foxp3 establish T(R) lineage during differentiation and its proliferative and functional competence in the periphery.

ZHENG_BOUND_BY_FOXP3
Genes whose promoters are bound by FOXP3 based an a ChIP-chip analysis. Source: Table 1S.
527 genes: Jarid2, Tmco1, Sgce, Traf3ip3, Fam3c, Rbl2, Zc3h12d, Trim12a, Gpd2, Etnk1, Fbln5, Sp100, 4930453N24Rik, Zc3hav1, Pvt1, Scml4, Arhgap15, Nck2, Rad51c, AA467197, Gria3, Arhgef3, Hexim1, Snca, Znrf1, Ica1, Frmd4b, C2cd5, Il7r, Ctla4, Bcl2, Trp53inp1, 1700041G16Rik, Zfp91, Ptger4, Bend6, Rp9, Tbc1d4, Ets1, Tnfsf11, Ext1, Rab19, Pip4k2a, Samsn1, Hivep2, Wdr45, Rap1a, Sik3, Nipbl, Amot, Cep97, P2ry10, Lrrc66, Irf2, Ankrd44, Ubash3b, Gbp6, Kdsr, Nsmce1, Nr4a3, Ggta1, Nr2e3, Atp6-ps, Vps54, Cd44, Cpe, Ccr7, Tube1, Parp11, Eef1e1, Gm9875, Camk4, Flt3, Dennd5a, Ms4a6c, Ptk2b, Zdhhc20, Zpbp2, Psma1, Vcpkmt, E2f6, Mdfic, Eola1, Lrig1, Xcl1, Llph, Bicdl1, Stk17b, Lats2, Tpp2, Usf3, L3mbtl3, A630001O12Rik, Tcf12, Enpp6, Atp8a2, Trib2, Lrch1, Zbtb2, Itpr2, Rdm1, Satb1, Bcl6, Zfp874a, St6galnac5, Spp1, Man1a2, Sh3kbp1, Plcg1, Cyth1, Zbtb1, Ms4a7, Ndc80, Morrbid, Nr4a2, Ldlrad4, S1pr1, Exoc2, Zfp217, Prrg4, Clec2d, Cd200, Dtx4, Tlr8, Etv3, Ablim1, Corin, Themis, Fam76b, Nox3, Agpat5, Fermt1, Rrm2, Trav12-1, Hbs1l, Amph, Banp, Snx14, Elk3, Stk24, Leprotl1, Dock10, Ust, Cd28, Heatr5a, Thada, Klf2, Ikzf2, Obi1, Dipk1a, Itga6, Ttc39b, Rmi2, Aggf1, Atp6v1g3, 4930579G24Rik, Slc35b4, Tasp1, Phtf2, Zbtb20, Nt5c3, A130050O07Rik, Nsmaf, Il2ra, Gabrg1, Dad1, Klf3, Ptprc, Utrn, Cdkn1b, Gm11529, Clca1, Taf8, Mrs2, Ahr, 9330154K18Rik, Atp1b3, Ift80, Xpo4, Cd69, P2ry10b, Trav3-3, Akr1d1, Tmsb4x, Gata3, Mrtfa, Reep3, Fyn, Nus1, Idh1, Nup153, Fli1, Map4k4, Itm2b, Psrc1, Prkar2b, Foxp1, Vps37b, Cpox, Stk10, Cdk19, Ccdc198, Churc1, Cast, Map3k1, Mynn, Cipc, Arhgap5, Ifng, Ifnar2, Irf4, Lnx2, Aim2, Cadm3, Rpl37, Enpp1, Hif1a, Slc30a7, Sgms1, Rab3ip, Usp3, Gimap4, Bzw2, Sell, Sdr16c5, Tbc1d30, Btla, Abt1, Cblb, Rhoh, Gprin3, Pde4b, Nek7, Grb14, B3gnt2, Xxylt1, Slamf6, Ppp2r5c, Prdm1, Wdr37, Fam169b, Rnf125, Cnot2, Hmg20a, Urm1, Slamf1, Lef1, Rfx3, Fas, Tra2b, Herc3, Rasa3, Enox1, Selp, Nsd3, Nudcd3, Dusp6, Zfp715, Rapgef2, Arid5b, Eps15l1, Psmd4, Atxn7, Esyt2, Ifit3, Kat6b, 2010109A12Rik, Eci2, Nsmce2, Abtb2, Arhgef10, Tmem222, Tbc1d5, Arl6, Poli, Tg, D6Wsu163e, Stat5b, Pgap1, Ms4a4b, Gphn, Top2b, Ago2, Lsm5, Zfand6, Atp2b1, Ubac2, 9930111J21Rik2, Chd2, Ppp1r3f, Fam91a1, Pde7a, Sag, Ube2h, Tet3, Ifi209, Tmem71, Prag1, Parp8, Apbb1ip, Zfp560, Smad3, Vgll4, D16Ertd472e, Agps, Tec, Ninj2, Elf1, Gtdc1, Gvin2, Gm10688, Tlr6, Pym1, Slc23a2, Gldn, Ibtk, Timm8a2, Pik3cg, Tmem64, Zap70, Kdm3a, 1700111E14Rik, Tgfbr2, Arl4a, Asxl2, Rgs13, Ifngr1, Ankrd55, Epb41, Ptpn22, Zfp608, Trib1, Actr3, Usp6nl, Adss2, Tbc1d15, Spef2, P4ha1, Osbpl8, Ms4a4d, Otulinl, Adamts6, Evi5, Ints9, Wdr35, Tnfaip3, Grk6, Ttc5, Aqr, Hectd1, Gimap1, Cnot6l, Oprm1, Ptger2, Ankrd11, Smap2, Kbtbd11, Rbbp6, Rapgef6, Zfp874b, Gm10744, Hjv, Muc20, Cytip, Tnrc6b, Gm38396, Gimap6, Cd226, Map3k5, Sumf1, Cobll1, Ppp3cc, Il6st, Stat4, Samhd1, Gimap9, Crem, Lrrc8c, Trim27, Ankrd28, Rabgap1l, Col11a1, Btbd10, Hk3, Tent5c, Spmip7, Ifi214, Herpud2, St8sia1, Elmo1, Pgbd1, 3300002I08Rik, Ms4a4c, F2rl1, Rras2, Gm6899, Ank, Adam19, Exoc6b, Ptger3, Tespa1, Knl1, Jmjd1c, Frs2, Nfkbiz, Ptprk, Pag1, Nt5e, Sptbn1, Celf2, mt-Nd4l, Mamdc2, Rb1, Rcbtb2, Mrpl39, Klf6, Tmem67, Rgs1, Cacnb4, Axl, Inpp4b, Cdk17, Mbnl1, Rbl1, Ssh2, Ifit3b, Fyb1, Tox, Or2v1, Ulk4, Lars1, Macf1, Shtn1, Cr1l, Parm1, Gm5796, Cdc42se2, Gm4956, Sbspon, Cited2, Gng2, Nrp1, Icos, Cd96, Cd53, Jak1, Ptbp3, Dennd6a, Ncoa3, Phxr4, A930002I21Rik, Akap13, Pebp4, Trim59, Mdm2, Il10rb, Cadps, Dynlt5, Socs2, Lcp1, Mgat5, Srpk1, Mllt3, Cc2d2a, Tmem252, Cmah, Spg7, Tlk1, Gpr65, Zfp36l2, Malt1, Zfp51, Bcl11b, Zbtb25, Syne2, Dapl1, Prkch, Slc35b3, Gatb, Man1a, Scn8a, Fam107b, Prkcq, Ms4a6b, Peli1, Fem1c, Impa1, Cnga1, Cwc27, Rab8b, Glcci1, Trat1, St8sia4, Ndufv2, Vopp1, Chd7, St6gal1, Cx3cr1, Snx9, Wipf1, Anxa1, Tbccd1, Cd200r1, Gdi2, Cradd, Nrip1, Fasl, Ifi208, Nr5a2, Rgs10, Arhgap25, Lta4h, Cdh10, Sesn1, Gpr183, Sh2d1a, Pias2, Gpr18, Utp3, Asxl1, Map3k8, Tspan13, Add3, Rcsd1, Vwf, Ift57, Park7

ZHENG_FOXP3_TARGETS_DN
Genes with promoters bound by FOXP3 and which are down-regulated both in developing (located in the thymus) and mature (from peripheral blood) regulatory CD4+ T lymphocytes. Source: Table 3S: thymus and periphery.
8 genes: Dapl1, Phxr4, Pde3b, Gpd2, Ms4a4c, Tbc1d4, Sptbn1, Znrf1

ZHENG_FOXP3_TARGETS_IN_THYMUS_DN
Genes with promoters bound by FOXP3 and which are down-regulated only in developing (located in the thymus) regulatory CD4+ T lymphocytes. Source: Table 3S: thymus only.
14 genes: Nr4a2, Amph, Zbed3, Akr1d1, Aph1a, Tube1, Prss2, Adipoq, 4933406F09Rik, Agr2, Map4k4, Cadps, Epb41, Trim12a

ZHENG_FOXP3_TARGETS_IN_THYMUS_UP
Genes with promoters bound by FOXP3 and which are up-regulated only in developing (located in the thymus) regulatory CD4+ T lymphocytes. Source: Table 3S: thymus only.
202 genes: Abt1, Abtb2, Add3, AI504432, Akap13, Ankrd12, Ap4s1, Arhgap15, Arhgap5, Arhgef10, Arhgef3, Arid5b, Arl4a, Armt1, Asxl2, Atg16l1, Atp2b1, Atp6v1a, B3gnt2, Bloc1s5, Btbd10, C230066G23Rik, C2cd5, Cast, Cblb, Ccdc32, Cd28, Cd69, Cd84, Cdk17, Cdk19, Cdk2, Celf2, Chd9, Cited2, Cnot2, Cnot6l, Cpe, Cpox, Cxcr4, D16Ertd472e, Dbf4, Dctn6, Dennd5a, Dennd6a, Dipk1a, Dock10, Dusp22, Elf1, Elk3, Errfi1, Esd, Etnk1, Ets1, Evi5, Exoc6b, Ext1, F2rl1, Fam3c, Fam76b, Fam8a1, Fam91a1, Fem1c, Fli1, Galnt4, Gbp2b, Gbp6, Gdi2, Glcci1, Gphn, Gpr18, Gpr183, Gprin3, Hbp1, Hbs1l, Heatr5a, Herpud2, Hif1a, Hivep2, Ibtk, Ids, Ifi208, Ifi209, Ifnar2, Il7r, Inpp4b, Ipcef1, Irf4, Itga6, Jarid2, Jmjd1c, Kat6b, Kif3b, Klf3, Klf6, L3mbtl3, Lats2, Ldlrad4, Lncpint, Lnx2, Lrch1, Lrif1, Lrig1, Lta4h, Malt1, Man1a, Man1a2, Map3k1, Map3k5, Mbnl1, Mdfic, Mtfr1, Myo9a, Naa30, Nck2, Ncoa3, Nek7, Nfkbiz, Nr3c1, Nsmce2, Nt5e, Nudcd3, Nup153, Otulin, P2ry10, Pak1ip1, Parl, Pde4b, Peli1, Pgap1, Phtf2, Pik3r1, Pip4k2a, Ppp2r5c, Ppp3cc, Psma1, Ptbp3, Ptger2, Pvt1, Rab8b, Rabgap1l, Rapgef6, Reep3, Rfx3, Rgs1, Rnf125, Rpl5, Samhd1, Sdcbp, Sec63, Sesn1, Sgms1, Sik3, Sla, Slamf1, Slamf6, Slc25a40, Slc35b3, Slc37a3, Smc5, Socs2, Sri, Srsf2, Stat4, Stat5b, Strn3, Tasp1, Tbc1d15, Tbc1d30, Tbc1d5, Tcf12, Tespa1, Tlr1, Tmem64, Tnfaip3, Tnfsf11, Top1, Top2b, Tox, Tpp2, Trat1, Trbv14, Trim34a, Trio, Ttc33, Ttc39b, Tubb4b, Ubac2, Vcpkmt, Vopp1, Vps54, Wbp4, Wdr37, Wnk1, Zbtb20, Zbtb25, Zc3hav1, Zfand6, Zfp217, Zfp36l2, Zkscan3, Zyg11b

ZHENG_FOXP3_TARGETS_IN_T_LYMPHOCYTE_DN
Genes with promoters bound by FOXP3 and which are down-regulated only in mature (peripheral blood) regulatory CD4+ T lymphocytes. Source: Table 3S: periphery only.
43 genes: Nipbl, Cmah, C230085N15Rik, Gfi1, Nrip1, Peli1, Ms4a6c, Ms4a4b, Tgfbr2, Foxp1, Lrch1, Jak1, Ptk2b, Ankrd44, St8sia1, E430014B02Rik, Ptprc, Abtb2, Dipk1a, Prag1, Stk10, Clec2d, Trim34a, Satb1, Cpe, Wnk1, Scml4, Dph5, Tespa1, Lpar6, Bcl2, A630081D01Rik, Wipf1, Bcl11b, Syne2, Bach2, Ptger3, Rapgef6, Utrn, Rcbtb2, Cdk17, Ptbp3, Lef1

ZHENG_FOXP3_TARGETS_IN_T_LYMPHOCYTE_UP
Genes with promoters bound by FOXP3 and which are up-regulated only in mature (peripheral blood) regulatory CD4+ T lymphocytes. Source: Table 3S: periphery only.
13 genes: Rras2, Zfp608, Cenpk, Samsn1, Ift57, Cpm, Stard6, Gpld1, Vrk2, Gata3, Sgip1, Flicr, Cc2d2a

ZHENG_FOXP3_TARGETS_UP
Genes with promoters bound by FOXP3 and which are up-regulated both in developing (located in the thymus) and mature (from peripheral blood) regulatory CD4+ T lymphocytes. Source: Table 3S: thymus and periphery.
26 genes: Frmd4b, Cdc42se2, Cd44, Ifngr1, Irf6, Snx14, Ubash3b, Ikzf2, Cobll1, Arl6, Icos, Fam107b, Lrrc8c, Tent5c, Il2ra, Eef1akmt1, Nrp1, Rhoh, Crem, Map3k8, Snx9, Prkch, P4ha1, Abcb1a, Ctla4, Prdm1
